Transcription factor: Foxa1 (forkhead box A1)
Species: Mus musculus
Database: DoRothEA
Confidence scale: A (highest, curated) to E (lowest, predicted from motifs or co-expression)

Confidence A, negative mode of regulation (4):
Abca1 Bcl2 Cftr Rprm

Confidence A, positive mode of regulation (36):
- Agr2 (anterior gradient 2)
- Apoa1 (apolipoprotein A-I)
- Apob (apolipoprotein B)
- Brca1 (breast cancer 1, early onset)
- Ccng2 (cyclin G2)
- Cebpa (CCAAT/enhancer binding protein alpha)
- Cyp7a1 (cytochrome P450, family 7, subfamily a, polypeptide 1)
- Erbb3 (erb-b2 receptor tyrosine kinase 3)
- Esr1 (estrogen receptor 1 (alpha))
- Foxc1 (forkhead box C1)
- G6pc1 (glucose-6-phosphatase catalytic subunit 1)
- Greb1 (gene regulated by estrogen in breast cancer protein)
- Klk1 (kallikrein 1)
- Klk1b1 (kallikrein 1-related peptidase b1)
- Klk1b11 (kallikrein 1-related peptidase b11)
- Klk1b16 (kallikrein 1-related peptidase b16)
- Klk1b21 (kallikrein 1-related peptidase b21)
- Klk1b22 (kallikrein 1-related peptidase b22)
- Klk1b24 (kallikrein 1-related peptidase b24)
- Klk1b26 (kallikrein 1-related petidase b26)
- Klk1b27 (kallikrein 1-related peptidase b27)
- Klk1b3 (kallikrein 1-related peptidase b3)
- Klk1b4 (kallikrein 1-related pepidase b4)
- Klk1b5 (kallikrein 1-related peptidase b5)
- Klk1b8 (kallikrein 1-related peptidase b8)
- Klk1b9 (kallikrein 1-related peptidase b9)
- Krt7 (keratin 7)
- Muc4 (mucin 4)
- Myc (Myc proto-oncogene, bHLH transcription factor)
- Nf1 (neurofibromin 1)
- Pdx1 (pancreatic and duodenal homeobox 1)
- Ret (ret proto-oncogene)
- Scgb1a1 (secretoglobin, family 1A, member 1)
- Sftpb (surfactant associated protein B)
- Tff1 (trefoil factor 1)
- Ttr (transthyretin)
